Organism: Homo sapiens
Source: Enrichr library DisGeNET
Set type: genes associated with a disease
Resource: https://www.disgenet.org

Genes (9):
TP53, SETD2, FOSB, JUN, JUNB, SLC2A1, FOS, JUND, HIF1A

Set: Perihilar Cholangiocarcinoma
